Organism: Homo sapiens
Source: Harmonizome dataset HMDB Metabolites of Enzymes
Set type: metabolite
Association: protein-metabolite associations by manual literature curation
Measurement: association by literature curation

Genes (39):
B3GALT5, B3GNT5, CD1A, CD1B, CD1C, CD1D, CD1E, CPTP, GBA2, GBGT1, GLTP, GLTPD2, GM2A, GPAA1, LBP, NPC2, PIGA, PIGB, PIGC, PIGF, PIGG, PIGH, PIGK, PIGL, PIGM,
PIGN, PIGO, PIGP, PIGQ, PIGS, PIGT, PIGU, PIGV, PIGW, PIGX, PIGY, PIGZ, PLEKHA8, PLEKHA8P1

Gene set: Ganglioside GM3 (d18:0/18:1(9Z))
Link: http://www.hmdb.ca/metabolites/HMDB11918
